# regulation of membrane depolarization

Organism: Macaca mulatta
Source: Gene Ontology annotations
Aspect: biological process
Evidence codes: IBA biological aspect of ancestor; IEA electronic annotation

Any process that modulates the rate, frequency or extent of membrane depolarization. Membrane depolarization is the process in which membrane potential changes in the depolarizing direction from the resting potential, usually from negative to positive.

Genes annotated directly (4):
- HCN1 (hyperpolarization activated cyclic nucleotide gated potassium channel 1): involved in, IBA; IEA
- HCN2 (hyperpolarization activated cyclic nucleotide gated potassium and sodium channel 2): involved in, IBA
- HCN3 (hyperpolarization activated cyclic nucleotide gated potassium channel 3): involved in, IBA; IEA
- HCN4 (hyperpolarization activated cyclic nucleotide gated potassium channel 4): involved in, IBA; IEA

Genes annotated directly: involved in, IEA (4):
KISS1R NEDD4L RANGRF TRPC4

Further genes annotated to more specific terms (21):
- ABCD1 (ATP binding cassette subfamily D member 1)
- ALB (albumin)
- BOK (BCL2 family apoptosis regulator BOK)
- CAV3 (caveolin 3)
- FHL1 (four and a half LIM domains 1)
- GJA5 (gap junction protein alpha 5)
- GPD1L (glycerol-3-phosphate dehydrogenase 1 like)
- IFI6 (interferon alpha inducible protein 6)
- LRRK2 (leucine rich repeat kinase 2)
- MLLT11 (MLLT11 transcription factor 7 cofactor)
- MYOC (myocilin)
- PTPN3 (protein tyrosine phosphatase non-receptor type 3)
- SCN10A (sodium voltage-gated channel alpha subunit 10)
- SCN2B (sodium voltage-gated channel beta subunit 2)
- SCN3B (sodium voltage-gated channel beta subunit 3)
- SCN5A (sodium voltage-gated channel alpha subunit 5)
- SCN8A (sodium voltage-gated channel alpha subunit 8)
- SCN9A (sodium voltage-gated channel alpha subunit 9)
- SLMAP (sarcolemma associated protein)
- SMAD7 (SMAD family member 7)
- SRC (SRC proto-oncogene, non-receptor tyrosine kinase)

Identifier: GO:0003254
Parent terms: is a regulation of membrane potential; is a regulation of cellular process
Regulates: regulates membrane depolarization
Child terms with annotated genes: regulation of mitochondrial depolarization (8); regulation of atrial cardiac muscle cell membrane depolarization (8); regulation of ventricular cardiac muscle cell membrane depolarization (5); regulation of membrane depolarization during action potential (4); negative regulation of membrane depolarization (5); positive regulation of membrane depolarization (3)
